# sorting endosome (GO:0097443)

Organism: Mus musculus
Source: miEAA, GO Annotations indirect mature

microRNAs (10):
mmu-miR-345-3p mmu-miR-1199-5p mmu-miR-200a-3p mmu-miR-301b-3p mmu-miR-3090-3p mmu-miR-19b-3p mmu-miR-1941-5p mmu-miR-223-3p mmu-miR-34b-5p mmu-let-7b-5p
